myosin filament assembly (GO:0031034)
Caenorhabditis elegans, WormEnrichr library GO Biological Process AutoRIF Predicted zscore

Set type: genes predicted for the term from their co-expression with genes already linked to it

Genes (200):
Y43F8B.1, zig-12, fbxl-4, spc-1, nhl-1, F10G8.8, kcc-1, bli-3, unc-70, vha-12, pes-7, copb-2, gbf-1, ifb-1, tln-1, let-2, F55H12.3, eat-17, sca-1, eat-6, F21C10.7, klp-4, C14H10.3, deb-1, mup-4,
ZC190.4, let-805, klp-3, alh-3, atgp-1, agef-1, mua-3, par-1, rig-6, rbc-1, mlc-1, hlb-1, dys-1, pat-2, ifp-1, pat-4, set-30, T04B8.5, nid-1, emb-9, eps-8, nep-2, dpf-1, unc-96, myo-2,
ifa-1, cdh-1, atn-1, F35A5.1, dapk-1, plc-1, vha-5, F54D1.6, pezo-1, ncx-2, unc-112, egl-8, dim-1, unc-73, dnbp-1, larp-1, ptp-1, unc-89, uig-1, grh-1, ptc-3, unc-15, ace-2, acy-3, mct-4,
unc-52, T19D12.1, twk-8, F13D2.1, F07A11.4, tnt-3, F43B10.1, T12D8.9, hum-4, dec-7, unc-68, vha-11, set-27, unc-22, zyx-1, cpna-1, nhr-41, pld-1, gck-3, sorb-1, mup-2, ifo-1, nra-4, mrp-1, mca-3,
rpm-1, fasn-1, T28C6.7, epi-1, myo-1, vab-19, unc-53, cpna-2, unc-44, C11E4.6, tub-2, smp-2, soc-2, H03A11.2, tag-278, T23F2.2, tns-1, hum-5, fut-8, jph-1, csq-1, Y45F10B.13, T21B6.3, egl-15, epg-5,
slo-1, vab-10, hecd-1, F35H10.10, him-4, fig-1, mig-6, trak-1, fdgt-1, ptr-21, unc-116, copa-1, tnt-2, hum-6, uso-1, nep-17, egl-19, C05D10.4, W05F2.4, T23E7.2, lim-8, blmp-1, myo-3, lrp-1, act-1,
nhx-8, unc-82, shn-1, epg-3, dlk-1, cor-1, wdr-62, F44B9.2, mca-2, frm-3, gei-1, kin-2, ketn-1, gldi-9, dig-1, gon-1, sec-24.1, sma-9, K09A9.6, bam-2, rga-5, alp-1, itx-1, K02F3.2, spv-1,
C18C4.7, itr-1, C34F6.10, F36G3.1, ctsa-2, gyg-1, tmem-24, mxt-1, sdha-1, hum-7, tmc-2, sel-2, T13H5.1, ceh-18, fln-2, maph-1.1, zoo-1, unc-83, T04F3.1, mlk-1, lev-11, cdap-2, rhgf-3, frm-1, pat-12
